Transcription factor: FEZF1 (FEZ family zinc finger 1)
Species: Homo sapiens
Database: ChEA3 tissue library, endocrine glands
Content: genes co-expressed with the factor in samples of this tissue

Co-expressed genes (300):
VN1R64P, DUXAP4, RP11-440I14.4, OR4M1, VN1R33P, PRAMEF31P, OR7E156P, FGFR3P5, PTH2, RP11-98F19.1, AC005042.3, SPATA31D4, OR5AC4P, RP11-481L19.3, AC021021.1, OR5AH1P, HMGB4, SMCP, RP11-296L22.7, VN1R32P, PHKG1P1, POTEA, CETN1, OR7E55P, GU182352.1,
NOS2P4, RP11-293F5.8, SLAMF6P1, CABP2, RNF186, VN1R40P, RP4-710L4.2, OR7E106P, KRT77, FRG2DP, KRT126P, NCOR1P3, GIMD1, CTC-312O10.2, TRAJ54, AC008984.6, RP11-548K12.5, RPL5P2, PPP1R2P5, ACTRT2, CTA-369K23.1, RP11-23J9.3, AC114783.1, SLC25A51P1, IQCF4P,
ZNRF4, OR6M3P, KRT37, SPATA31D5P, AC010086.1, BRWD1P2, RBMY2BP, OR5H8, OR56A7P, RP11-61D1.3, RP11-529I21.2, PRAMEF4, SMARCE1P7, HNRNPMP2, MOXD2P, RP11-928F19.3, OR4N1P, GPATCH11P1, IFNA6, RP11-510M2.4, CTD-2144E22.11, RP5-947P14.2, MED28P2, OR4A40P, RPL23AP76,
RP11-505P4.5, RP11-481L19.2, AC087499.9, SALL4P5, VN1R104P, SPDYE14, RAC1P9, RP11-12A20.11, PTCHD3P3, OR10J7P, RNASE12, UBE2V1P5, RP11-513O17.1, OR7E16P, RP11-212D3.2, OR5D16, GEMIN2P2, LLNLF-136C3.1, OR5AK4P, RPS3AP17, FMO7P, AP000860.2, RP11-807E13.2, LSP1P3, RP11-342F21.1,
RP5-1053E7.2, MT1CP, OR1D4, SAA3P, AC079199.2, AC003958.1, KRT41P, AC009518.2, OR9G2P, OR5AK2, SSU72L6, RBMY2EP, AC108039.3, AF213884.1, OR5AK3P, AC104389.32, NCOR1P2, IRF5P1, YBX1P9, FGF7P2, RP11-157F24.1, TRAJ53, SLC25A24P2, MBL3P, VN2R1P,
FAM166AP1, TMEM167AP1, OR4K11P, H2AC2P, RP11-320N7.1, OR5G4P, RP11-1267H10.3, RP11-1152B5.1, AKAP4, SEPHS1P7, SUZ12P1, RP11-1217F2.18, RP11-12N13.1, OR6B3, CTB-56J15.1, RP11-618I10.2, AC010240.3, RP11-316M21.9, OR10G2, RP5-1193P9.4, FKBP4P7, DEFB128, ZNF705CP, PCNAP4, GRAMD4P8,
ZCCHC13, RP13-238N7.2, CST11, RP11-231I13.2, RP11-395A23.1, MTND2P6, RP1-48J14.1, RPL39P28, RP5-859I17.3, AF001550.9, EEF1DP8, LELP1, RP11-447H19.2, AC019185.2, PAICSP7, RP11-205M3.1, KRT33A, RP11-144A16.3, CST9L, NANOGP3, RP11-666A1.4, RP11-347H15.1, RP11-96F8.1, SLC25A51P2, TEKTL1,
SNAPC5P1, SCP2D1, OR10Q1, MED15P8, NEFLP1, FMO11P, RP11-486M3.3, RP5-1125M8.3, OR4Q3, RP11-19P22.7, CTD-2151A2.2, BECN1P2, RP11-986G18.3, TP53TG3B, SEC63P2, RP11-368M16.8, RP11-466P24.5, HMGN2P19, CYP4A26P, AC062022.1, RP11-22C8.1, RP11-356O24.1, RP4-552O12.1, RP4-590F24.1, BECN2,
BAGE5, LRRC30, RP1-139D8.6, OSBPL9P1, SOCS5P1, CST8, CTD-2197M16.1, RP1-154J13.3, AC079150.2, CTC-575C13.4, RP11-395E19.4, RP11-351O2.2, RP11-210L7.1, MTND4P8, ATP8A2P1, AC007967.3, RPL21P108, LL22NC03-22A12.12, RP11-336N8.2, RP11-247I13.6, VN1R8P, RETNLB, CENPUP1, RPL7AP61, RP11-77B22.1,
GU182353.1, HCFC2P1, NXF4, DEFA10P, CASP3P1, MTCYBP20, RP11-11A5.1, LARP7P4, CIMIP4, RBMY2NP, RP11-91K8.4, RP11-597M17.2, GJA10, MTCYBP17, RP11-56H16.1, RP11-355I22.8, AC007064.25, AC025263.3, AC006326.3, MTCO2P21, RP11-304C12.4, FKBP4P2, LGALS9DP, RP11-5O23.1, IGHJ1P,
OR51C1, RP11-311H10.7, OR51D1, RBMX2P4, SSU72L2, GKN3P, RP13-977E11.1, OR7E101P, TRAV32, TARS2P1, CYP2C58P, FTMT, OR52E3P, CRYGC, RP11-226F19.1, CTD-2526A2.5, RBMY2AP, RBMY2CP, RBMY2DP, USP9YP32, USP9YP7, TCEA1P1, USP17L10, SERPINA15P, RP4-555N2.4,
BOLA3P2, TRIM64DP, OR11I1P, RP11-25D10.2, TRAJ41, RP11-815I9.3, AC104843.4, TTC39CP1, RP11-499O7.4, RP11-321E2.13, RP11-215G15.4, FAM231A, AGGF1P6, OR10J2P, AC063976.1, RP11-310K10.1, OSBPL9P3, RP11-73E17.3, OR1P1, KB-1125A3.10, SLC29A4P1, RP11-589C21.2, RP11-642E20.2, ZNF519P1, RP11-38O23.7
